Relations of Homo sapiens LRATD2 in curated interaction databases, through Pathway Commons

LRATD2 interacts with ADRB2 (IntAct/BioGRID) [PMID 28298427]; AP1M1 (IntAct/BioGRID) [PMID 32296183]; ARID3B (BioGRID) [PMID 33961781]; BAG4 (IntAct/BioGRID) [PMID 25640309]; CDH1 (BioGRID) [PMID 25468996]; CDK10 (BioGRID) [PMID 26186194]; CFTR (IntAct) [PMID 36012204]; CHEK2 (IntAct/BioGRID) [PMID 25640309]; CTNNA1 (BioGRID/HPRD) [PMID 12477722]; DDIT4L (IntAct/BioGRID) [PMID 32296183]; EIF1AX (BioGRID) [PMID 26186194]; ELAVL1 (BioGRID) [PMID 19322201]; ESR2 (IntAct/BioGRID) [PMID 25640309, 29509190]; FGFR4 (IntAct/BioGRID) [PMID 25640309]; GDE1 (IntAct/BioGRID) [PMID 26186194, 28514442, 33961781]; IZUMO1 (IntAct/BioGRID) [PMID 28514442, 33961781]; NMT1 (BioGRID) [PMID 26186194, 33961781]; NMT2 (IntAct/BioGRID) [PMID 26186194, 28514442, 33961781]; NOTCH2 (IntAct/BioGRID) [PMID 25640309]; ODR4 (BioGRID) [PMID 33961781]; OR10H2 (BioGRID) [PMID 33961781]; PALB2 (IntAct/BioGRID) [PMID 25640309]; PRKN (BioGRID) [PMID 35256949]; PTPN1 (IntAct/BioGRID) [PMID 25640309]; RAD51 (IntAct/BioGRID) [PMID 25640309].
LRATD2 interacts with RIPK3 (BioGRID) [PMID 33961781]; SMAD4 (IntAct/BioGRID) [PMID 25640309]; TAX1BP1 (IntAct/BioGRID) [PMID 32296183]; TRIM67 (BioGRID) [PMID 36215168]; UFSP2 (BioGRID) [PMID 33961781]; UROD (IntAct/BioGRID) [PMID 25416956, 31515488, 32296183]; XRCC3 (IntAct/BioGRID) [PMID 25640309].